# TG(18:2(9Z,12Z)/22:5(4Z,7Z,10Z,13Z,16Z)/20:3n6)

Organism: Homo sapiens
Source: Harmonizome dataset HMDB Metabolites of Enzymes
Set type: metabolite
Association: protein-metabolite associations by manual literature curation
Measurement: association by literature curation

Genes (34):
PNPLA3, PNLIPRP1, PNLIP, APOE, DGAT1, APOA1, LIPG, LIPF, SLC27A1, APOA5, CPT2, CEL, LIPA, MGLL, DGAT2, MOGAT2, P4HB, APOA4, LPL, MOGAT1, CPT1A, APOC3, CPT1B, LIPC, MTTP,
PNLIPRP2, PNPLA4, CES1, CD36, MOGAT3, LIPE, PLB1, CETP, APOB

Link: http://www.hmdb.ca/metabolites/HMDB52729
